Organism: Caenorhabditis elegans
Source: WormEnrichr library GO Molecular Function AutoRIF Predicted zscore
Set type: genes predicted for the term from their co-expression with genes already linked to it

Genes (200):
aat-3, aex-3, anoh-2, B0198.3, B0511.12, baz-2, bug-1, cam-1, cbp-1, cdh-1, cdh-4, ceh-44, cest-19, cfi-1, chd-7, che-3, ckr-2, cla-1, cls-3, cnt-2, coh-1, csk-1, daf-1, daf-19, daf-2,
daf-3, daf-4, daf-5, dcap-2, ddr-2, dgk-1, dgk-3, dgk-4, dip-2, dpy-21, dpy-28, dyn-1, efn-4, egl-10, egl-2, egl-27, F07C6.4, F10E7.9, F26F12.3, F28C1.3, F28E10.1, F39C12.1, F46H5.4, F54C8.6, fmi-1,
fmil-1, fnip-2, frm-8, gbb-1, gei-8, glc-3, gldi-3, gogo-1, gpa-7, grk-1, grk-2, hda-4, hmp-2, hmr-1, jac-1, jip-1, jmjd-2, jnk-1, K05F1.6, K09F5.6, K10C3.4, kin-4, lat-1, ldb-1, let-526,
let-711, let-765, lin-14, lin-59, lrk-1, lrp-2, lst-6, M02E1.1, M03C11.1, maco-1, madd-2, magi-1, mapk-15, max-1, mbk-2, mfsd-6, mgl-3, mig-38, miz-1, mnk-1, mpz-1, mrck-1, mtm-3, myrf-2, nca-2,
nhl-2, nhl-3, nhr-20, nhr-4, nlr-1, nrx-1, nsy-1, ogt-1, olrn-1, pac-1, pde-3, pis-1, pkc-1, pkn-1, plx-1, plx-2, pqe-1, pqn-41, pqn-65, pqn-87, ptp-3, qui-1, R04E5.8, R10F2.5, rbc-1,
rbc-2, rbf-1, rbr-2, rgs-1, rgs-6, rig-4, rimb-1, rin-1, rpi-2, rpm-1, sam-10, sax-2, sax-3, sax-7, sdc-3, sea-2, set-16, slo-1, sma-9, smk-1, snx-27, sor-1, spc-1, ssl-1, sup-37,
sur-2, syd-1, syg-1, T04C9.1, T28B11.1, tbc-8, ten-1, toe-4, tol-1, trk-1, trp-2, trpp-9, twk-2, twk-39, unc-10, unc-103, unc-16, unc-2, unc-26, unc-33, unc-34, unc-40, unc-41, unc-44, unc-51,
unc-70, unc-71, unc-73, unc-79, unc-80, vab-1, vab-15, vps-50, W03G11.4, wdfy-3, wnk-1, xpo-1, Y32H12A.8, Y39G10AR.11, Y43F8C.3, Y50D7A.8, Y54G2A.26, Y57G11C.18, Y64G10A.7, zag-1, zfh-2, zfp-1, ZK287.1, ZK524.4, zoo-1

Gene set: protein tyrosine phosphatase activity (GO:0004725)
